CBX6 (chromobox 6)
Homo sapiens, TFLink, small- and large-scale evidence

Targets (2130):
AAAS, AAMP, AAR2, ABCA6, ABCA9, ABCC9, ABCD3, ABCD4, ABHD16A, ABHD17B, ABRAXAS2, ACAP2, ACBD4, ACBD5, ACO2, ACOT13, ACOT8, ACOX2, ACP2, ACSS2, ACTG1, ACTL6A, ACTMAP, ACTRT3, ACVR1,
ADAM15, ADAM32, ADAP2, ADAT2, ADD3, ADGRB2, ADGRE5, ADGRL1, ADGRL2, ADM, ADRA1A, ADRA2B, AEBP2, AFAP1, AGBL5, AGPAT4, AGTRAP, AHCYL2, AHSA1, AIDA, AIRIM, AJUBA, AKAP11, AKAP13, AKAP3,
AKAP8L, AKAP9, ALG10, ALG10B, ALG12, ALG3, ALKBH1, ALKBH3, ALOXE3, AMOTL1, ANAPC15, ANAPC16, ANAPC5, ANG, ANGEL1, ANGEL2, ANKAR, ANKHD1, ANKHD1-EIF4EBP3, ANKIB1, ANKMY2, ANKRA2, ANKRD13A, ANKRD16, ANKRD17,
ANKRD24, ANKRD28, ANKRD36B, ANKRD52, ANKRD54, ANKS6, ANXA1, ANXA6, AP2A2, AP2M1, AP2S1, AP4E1, AP5Z1, APEX1, API5, APOBEC3B, APP, APRT, AQR, AREL1, ARF6, ARFGEF2, ARHGAP24, ARHGAP44, ARHGEF1,
ARHGEF12, ARHGEF37, ARID1A, ARID5B, ARL14EP, ARL2, ARL2-SNX15, ARL6IP1, ARL8B, ARMC8, ARMH2, ARNT, ARPC1A, ARPP19, ASB4, ASB6, ASCC2, ASIC3, ATF3, ATG101, ATG13, ATG3, ATG4C, ATG5, ATIC,
ATL3, ATN1, ATP13A1, ATP1B3, ATP2B4, ATP5F1A, ATP5F1B, ATP5F1D, ATP5IF1, ATP5MC2, ATP5MC3, ATP5MF, ATP5MF-PTCD1, ATP5MG, ATP5MJ, ATP6V0A1, ATP6V1A, ATR, ATRAID, ATXN2L, ATXN7L3B, AURKA, AURKAIP1, AVL9, B3GNT4,
B4GALT4, B4GAT1, BACH2, BAG3, BAMBI, BANP, BBS7, BCAP29, BCAR3, BCCIP, BCL10, BCL2L13, BDH2, BDKRB1, BHLHE22, BHLHE41, BKGD, BMI1, BMP1, BMP3, BMP4, BMPR1B, BMS1, BNC2, BNIP1,
BNIP3L, BOD1, BOLA1, BORCS7, BORCS7-ASMT, BPGM, BRK1, BROX, BRWD1, BSCL2, BTAF1, BTD, BTF3, BTG1, BUB1B, BZW2, C10orf105, C11orf91, C11orf98, C12orf57, C15orf40, C19orf47, C1GALT1, C1orf105, C1orf174,
C1orf53, C1QBP, C1QTNF9, C21orf91, C2CD2L, C2CD5, C4orf33, C5AR1, C6orf47, C6orf52, C6orf89, C8orf44, C9orf40, C9orf85, CA13, CA2, CAB39L, CABP1, CACNB4, CACYBP, CALCB, CALD1, CALHM5, CALM1, CALM2,
CALM3, CALU, CAMKMT, CAMLG, CAND1, CANT1, CAP1, CAPN2, CAPN7, CAPS2, CASP4, CAST, CASZ1, CATSPERG, CATSPERT, CBFA2T2, CBLB, CBX2, CBX5, CBX7, CC2D2A, CCAR2, CCDC106, CCDC117, CCDC12,
CCDC121, CCDC122, CCDC124, CCDC14, CCDC146, CCDC150, CCDC163, CCDC174, CCDC18, CCDC191, CCDC77, CCDC80, CCDC86, CCDC88C, CCDC9, CCDC90B, CCHCR1, CCL2, CCNA1, CCNC, CCNG1, CCNG2, CCNI2, CCNJL, CCT2,
CCT8, CD151, CD164, CD320, CD34, CD36, CD59, CDC123, CDC20, CDC26, CDC42EP2, CDCA3, CDCA7, CDK11A, CDK12, CDK5RAP1, CDK5RAP2, CDK7, CDKL3, CDKN1A, CDKN2A, CDKN2D, CDRT4, CEBPZOS, CELF1,
CELF6, CENPP, CENPT, CENPU, CEP128, CEP164, CEP350, CEP43, CEP44, CEP57L1, CEP95, CERS6, CERT1, CFAP20, CFAP206, CFAP20DC, CFAP70, CFAP77, CFB, CFDP1, CFL1, CGRRF1, CHCHD1, CHCHD2, CHCHD4,
CHCHD5, CHD9, CHFR, CHN1, CHRNB1, CHST12, CHST2, CHTOP, CIAO3, CIC, CIPC, CISH, CIT, CKAP2, CLASP1, CLCN6, CLEC16A, CLIP1, CLN6, CLPX, CLTC, CMC2, CMSS1, CNNM1, CNOT12,
CNOT6, CNOT9, CNTN2, COA5, COG3, COG4, COG6, COL12A1, COL25A1, COL5A2, COMMD2, COMMD9, COPS2, COPS7A, COPS7B, COQ10A, COQ2, COQ4, COQ8B, COTL1, COX4I1, COX7A2, COX7C, COX8A, CPA4,
CPB1, CPED1, CPNE1, CPNE3, CPSF1, CRADD, CREBL2, CREBZF, CRELD2, CREM, CRK, CRKL, CRTC2, CSGALNACT1, CSHL1, CSKMT, CSNK1E, CSNK2A1, CSPG4, CSTF1, CSTPP1, CTH, CTPS1, CTSF, CTU1,
CUEDC1, CUL4A, CUX1, CXorf38, CXXC1, CYB561D2, CYB5D2, CYP26B1, DAGLA, DALRD3, DAND5, DAPK3, DAXX, DBF4, DBF4B, DBP, DCAF13, DCAF6, DCLRE1A, DCN, DCP1A, DCTN4, DCTN6, DDA1, DDB2,
DDIT3, DDIT4, DDX11, DDX18, DDX23, DDX27, DDX39B, DDX41, DDX46, DDX47, DDX5, DDX50, DDX55, DDX60L, DEDD, DEF8, DEMA1, DENND2B, DENND6A, DENR, DEPDC1B, DEPDC5, DGCR8, DGKA, DHFR2,
DHODH, DHRS4L2, DHX29, DHX30, DHX36, DHX8, DIAPH1, DISC1, DISP1, DLAT, DLX1, DLX3, DMAC2L, DMAP1, DMRTA2, DNAAF11, DNAAF6, DNAAF9, DNAH2, DNAJC1, DNAJC2, DNAJC24, DNAJC8, DNLZ, DNM2,
DOK1, DPAGT1, DPF2, DPH1, DPH2, DPH5, DPP4, DPP9, DPY19L4, DR1, DRC3, DRG2, DST, DSTYK, DTL, DTNA, DTYMK, DUSP6, DVL2, DVL3, DXO, DYNC1I2, DZANK1, DZIP1, E2F4,
E2F6, EAPP, ECD, ECE2, ECH1, EED, EEF1A1, EEF1AKMT4, EEF1AKMT4-ECE2, EEF2, EEIG2, EFCAB12, EFEMP1, EFEMP2, EFNA5, EGF, EGFLAM, EGLN2, EGLN3, EHF, EID1, EIF1, EIF1B, EIF2AK3, EIF2AK4,
EIF2B3, EIF2B5, EIF2D, EIF2S3, EIF3F, EIF3G, EIF3K, EIF3L, EIF4E1B, EIF4G1, EIF5, ELMOD2, ELOC, ELOVL1, ELOVL5, ELOVL6, ELP2, EMC4, EMC8, EME1, EMG1, EMILIN1, EML2, EMP1, ENDOD1,
ENKD1, ENPP3, ENSA, ENTREP2, ENY2, EP300, EP400P1, EPC1, EPHA3, EPHA5, EPHB1, EPHB4, ERBB2, ERBIN, ERCC1, ERCC6L2, ERH, ESPL1, ESR2, ESYT1, ETS1, ETV5, EVI2A, EVI5L, EXOC2,
EXOSC1, EXOSC3, EXOSC7, FAAP20, FADS2, FAHD1, FAM114A1, FAM135A, FAM149B1, FAM168A, FAM171A2, FAM174B, FAM174C, FAM180A, FAM185A, FAM193A, FAM204A, FAM20B, FAM222A, FAM228B, FAM234A, FAM3C, FAM47E, FAN1, FANCG,
FANCM, FANK1, FAP, FAR2, FARSA, FASTKD1, FASTKD2, FASTKD5, FBH1, FBLL1, FBLN2, FBLN5, FBXL12, FBXL13, FBXL6, FBXO24, FBXO31, FBXO36, FBXO38, FBXO4, FBXO45, FBXO8, FBXW11, FCF1, FCGRT,
FERRY3, FGD4, FGF1, FHAD1, FIZ1, FKBP15, FKBP3, FKBP8, FKBP9, FKSG59, FKTN, FLRT3, FMC1, FMNL1, FMOD, FNDC3A, FNDC3B, FOXA1, FOXA3, FOXI3, FOXJ3, FOXK2, FOXP2, FRA10AC1, FRMD5,
FRS3, FSCN1, FTL, FTO, FTSJ3, FUNDC2, FUS, FUZ, FXR2, FYCO1, FYN, FZD1, GABARAP, GAD1, GADD45B, GADD45GIP1, GAK, GALK2, GALM, GALNT12, GALNT4, GALNTL6, GANC, GARNL3, GARS1,
GART, GAS6, GAS7, GASK1B, GATA3, GATAD1, GATAD2B, GATM, GBA1, GBE1, GBF1, GCFC2, GCLC, GDF15, GDI2, GEMIN6, GET3, GFI1, GFM1, GFM2, GFOD2, GGA1, GH1, GHITM, GIN1,
GINS4, GIT2, GLB1L3, GLYCTK, GMCL1, GMNN, GMPPA, GNAI2, GNAL, GNAT1, GNS, GOLGB1, GORASP1, GOSR1, GPATCH8, GPN1, GPNMB, GPR107, GPR108, GPR137, GPRC5B, GRB2, GREM2, GRN, GSPT1,
GSTCD, GSTP1, GTF2A1, GTF2B, GTF3C3, GTF3C5, GTPBP3, GTSE1, GTSF1, GVQW3, GYS1, GZF1, H2AC20, H2AC21, H2BC21, H2BC4, H3-3A, H3C1, H4C1, HACD2, HACE1, HACL1, HADHA, HADHB, HAGH,
HARBI1, HARS1, HARS2, HAUS1, HAUS6, HBP1, HCFC1, HCFC1R1, HDAC11, HDAC4, HDAC9, HDGF, HDHD2, HECTD1, HECTD3, HECW2, HELQ, HEMK2, HEXA, HEXIM1, HEY2, HHIP, HIBCH, HIF1AN, HJURP,
HJV, HLA-F, HMBOX1, HMG20A, HMGA1, HMGB1, HNRNPA1, HNRNPH1, HNRNPH3, HNRNPLL, HNRNPU, HOOK1, HOXB3, HOXB6, HOXD1, HOXD11, HP1BP3, HPGD, HRCT1, HRH1, HS2ST1, HSF4, HSP90AB1, HSPA5, HSPA6,
HSPA9, HSPBAP1, HTD2, HTT, IARS1, IARS2, ICE2, IDH1, IDH3A, IDI1, IFI44, IFIT2, IFIT5, IFITM10, IFRD2, IFT38, IFT46, IFT54, IFTAP, IGF2BP1, IGFBP5, IL17RD, IL1RN, IL4R, ILF2,
ILF3, ILK, IMMT, IMPACT, INCA1, ING5, INKA2, INO80, INO80B, INO80B-WBP1, INPP5K, INSIG2, INTS10, INTS12, INTS4, INTS6, INTS7, INTS9, IP6K2, IPO11, IPPK, IQGAP2, IQUB, IRF7, IRF9,
IRGQ, ISL2, ISLR2, ISY1, ITGA10, ITGAV, ITPR1, JARID2, JCHAIN, JMJD4, JMJD6, JUNB, KANSL1, KANSL3, KAT5, KBTBD11, KBTBD4, KBTBD6, KCNB1, KCTD1, KCTD10, KCTD21, KCTD7, KDM2B, KDM5A,
KDM5C, KDM8, KGD4, KHDRBS1, KHSRP, KIAA0319L, KIAA0586, KIAA0825, KIAA1217, KIAA2013, KIF13A, KIF1C, KIF27, KLC4, KLF6, KLHDC1, KLHDC10, KLHL22, KLHL28, KLRK1, KNL1, KNTC1, KPNA6, KRR1, KRTAP1-5,
KRTAP2-3, KRTAP2-4, KXD1, LAMB2, LAMP1, LAMTOR1, LAMTOR3, LARP4, LARP4B, LARS2, LBR, LCMT1, LDHB, LEF1, LEMD2, LEO1, LHX1, LHX6, LHX9, LIMA1, LIN28B, LIPA, LMNA, LONP2, LONRF1,
LOXL1, LOXL3, LPCAT3, LRBA, LRCH4, LRIF1, LRP12, LRP3, LRP6, LRPPRC, LRRC41, LRRD1, LRSAM1, LSG1, LSM5, LTA4H, LTAP1, LTBP1, LUC7L, LURAP1L, LY6K, LYSMD1, MACF1, MAD1L1, MAF,
MAF1, MAGI2, MAMSTR, MAN1A1, MAN2C1, MANF, MAOA, MAP1B, MAP1LC3B, MAP2K2, MAP2K6, MAP3K1, MAP4K1, MAP4K5, MAPK10, MAPK14, MAPK6, MAPKAP1, MAPKAPK3, MAPKBP1, MARS1, MASP1, MASTL, MATR3, MAU2,
MAX, MAZ, MBD5, MBD6, MBNL3, MBOAT1, MBTPS2, MCC, MCCC1, MCL1, MCMBP, MCOLN1, MDH1, MDH1B, MECOM, MED15, MED16, MED20, MED22, MED23, MED27, MED4, MED8, MEGF8, MEPCE,
METTL13, METTL17, METTL23, METTL2A, METTL3, MFAP5, MFHAS1, MFRP, MFSD11, MGLL, MGME1, MGRN1, MGST3, MIB1, MICAL2, MIDEAS, MINDY2, MINPP1, MIPEP, MISP3, MITD1, MKI67, MKKS, MKRN1, MLEC,
MLF1, MLF2, MMACHC, MMP19, MMP20, MOB4, MORC2, MOSMO, MPC2, MPDU1, MPLKIP, MRC2, MRFAP1L1, MRPL1, MRPL11, MRPL16, MRPL19, MRPL24, MRPL27, MRPL3, MRPL30, MRPL35, MRPL39, MRPL45, MRPL58,
MRPS10, MRPS14, MRPS15, MRPS17, MRPS18B, MRPS18C, MRPS22, MRPS23, MRPS24, MRPS31, MRTFA, MSANTD3, MSRB1, MSTO1, MT-ND4, MT-ND4L, MT1A, MTCL1, MTERF1, MTERF4, MTHFR, MTMR12, MTMR9, MTOR, MTR,
MTREX, MTTP, MTUS1, MUTYH, MYL6, MYO1B, MYO1C, MYO9A, MYOM3, MYORG, N4BP1, NAA50, NAALADL2, NABP1, NACA, NAPA, NAXE, NBPF1, NCAPG2, NCBP1, NCBP3, NCEH1, NCOA7, NDC1, NDEL1,
NDFIP2, NDRG1, NDRG3, NDRG4, NDST1, NDUFA13, NDUFA9, NDUFAF1, NDUFAF3, NDUFB4, NDUFB7, NDUFC2, NDUFC2-KCTD14, NDUFS2, NDUFS3, NDUFS4, NECAP2, NECTIN3, NEDD4, NEK2, NEK3, NEK4, NEK5, NEK6, NEUROG2,
NEXN, NFE2L2, NFIX, NFKBIB, NFYC, NHERF2, NHLRC2, NHSL1, NIPSNAP2, NKAP, NKX2-4, NKX3-2, NLK, NLRP1, NLRP12, NMD3, NME1, NME2, NMT1, NOC3L, NOL7, NOL8, NOP10, NOP16, NOP58,
NOSIP, NPLOC4, NPM1, NPRL2, NR1H2, NR1H3, NR2C2AP, NR2F1, NR3C1, NREP, NRM, NRN1, NSA2, NSFL1C, NSL1, NSMAF, NSUN3, NTAN1, NTHL1, NTNG1, NUCKS1, NUDCD1, NUDCD3, NUDT13, NUDT17,
NUDT5, NUDT9, NUF2, NUFIP1, NUFIP2, NUMB, NUP107, NUP153, NUP205, NUP35, NUP50, NUP54, NUP88, NUP93, NUS1, NUTM1, NXT1, OAZ2, OCIAD1, OCLN, ODAD3, OGA, OGN, OLIG3, OMG,
ORC4, ORMDL1, ORMDL2, ORMDL3, OSBPL2, OSGEP, OSMR, OSTM1, OTP, OTUB1, OTUD6B, OTUD7B, P4HTM, PAAT, PABPN1, PAM, PANK2, PANK3, PAPOLG, PARL, PARP3, PATL1, PAX9, PBK, PBX2,
PCBP2, PCDH10, PCDHB7, PCDHGA12, PCID2, PCIF1, PCLAF, PCNP, PCNT, PCNX4, PCSK7, PCYT1A, PDCD6, PDCL, PDE12, PDE6D, PDGFRA, PDX1, PDZD7, PEAK1, PEF1, PER2, PES1, PEX1, PEX12,
PEX13, PEX14, PEX3, PFDN1, PGAP2, PGK1, PGLS, PHAX, PHB1, PHB2, PHF12, PHF20L1, PHF5A, PHGDH, PIAS2, PIGC, PIGL, PIGM, PIH1D1, PIK3C2B, PIK3C3, PIKFYVE, PIP4P1, PIP5K1A, PIP5KL1,
PIPOX, PITX1, PKD1L2, PKN1, PKN3, PLA2G6, PLAC9, PLAGL2, PLAU, PLCD3, PLCXD2, PLEKHG2, PLEKHH2, PLK1, PLK3, PLOD3, PLXDC1, PLXNA4, PMM1, PMPCB, PMS1, PMVK, PNISR, PNKD, PNN,
PNPLA6, POFUT1, POGK, POGLUT1, POLH, POLK, POLR1B, POLR1H, POLR3B, POLR3C, POLR3E, POLR3F, POM121, POMP, POP1, POSTN, POT1, POU6F2, PPEF1, PPFIBP1, PPIP5K2, PPM1B, PPP1CB, PPP1R10, PPP1R11,
PPP1R15A, PPP1R35, PPP1R3E, PPP1R8, PPP2CB, PPP2R5D, PPP2R5E, PPP3CB, PPP5D1P, PPP6R1, PRCC, PRDM4, PREPL, PREX2, PRH1, PRICKLE4, PRIM2, PRKAB1, PRKCI, PRKCSH, PRKRIP1, PRMT1, PRMT5, PROK2, PRPF4,
PRPF40B, PRPF8, PRPSAP1, PRR4, PRRC2C, PRRG2, PRRX2, PRXL2B, PSMA1, PSMB3, PSMB4, PSMB5, PSMB6, PSMC2, PSMC5, PSMD1, PSMD13, PSMD3, PSME4, PSMF1, PSMG4, PSORS1C1, PSTK, PTBP1, PTCD1,
PTEN, PTGFR, PTGIR, PTGR1, PTMA, PTPA, PTPN14, PTS, PTX3, PURB, PUS10, PYGO1, PYROXD2, QTRT2, RAB11A, RAB11FIP5, RAB18, RAB26, RAB2A, RAB30, RAB34, RAB3D, RAB3GAP1, RAB6A, RAB7A,
RABEPK, RABGGTA, RACGAP1, RAD51AP1, RAD51B, RAD54L, RAF1, RALGDS, RAN, RANBP10, RAP2A, RARS1, RASSF8, RBIS, RBL1, RBM12, RBM14, RBM22, RBM28, RBM39, RBM45, RBM5, RBMS3, RBPJ, RC3H2,
RCAN1, RCAN2, RCC1, REL, REXO4, RFC1, RFX1, RFX3, RFX8, RGS3, RGS4, RGS5, RHEB, RIDA, RIMOC1, RIN3, RIOK2, RLF, RMC1, RMDN1, RMP64, RNASE4, RNASEK, RNASEK-C17orf49, RND3,
RNF114, RNF115, RNF139, RNF146, RNF182, RNF185, RNF214, RNF220, RNF34, RNF8, RNFT1, RNFT2, RNGTT, RNH1, ROBO4, RPAIN, RPE, RPF1, RPGRIP1L, RPL10A, RPL11, RPL12, RPL13A, RPL17, RPL17-C18orf32,
RPL18A, RPL22, RPL26, RPL27, RPL29, RPL32, RPL34, RPL37, RPL37A, RPL41, RPL5, RPL6, RPL7A, RPN1, RPP14, RPP30, RPS14, RPS20, RPS27, RPS3, RPS3A, RPS6, RPS6KB2, RPS7, RRAGC,
RRP15, RRP8, RRP9, RSAD1, RSBN1, RSPO2, RSPRY1, RSRC1, RSRP1, RTTN, RUSF1, RWDD1, S100A1, S100A13, S100A2, S100PBP, SACM1L, SAE1, SAMD4A, SAMD4B, SAR1B, SARNP, SART3, SASS6, SATB2,
SAV1, SC5D, SCAF11, SCAMP3, SCN8A, SCNM1, SCNN1A, SCYL3, SDAD1, SDC2, SDCBP2, SDE2, SDHAF3, SDHD, SDK2, SEC11C, SEC13, SEC16B, SEC22B, SEC23IP, SEC31A, SEC61A2, SEC61G, SEL1L, SELENOF,
SEMA3E, SENP7, SENP8, SEPSECS, SEPTIN11, SERF2, SERINC5, SERPINE1, SESN1, SETD1A, SETD6, SETDB2, SETMAR, SF3A3, SF3B3, SF3B6, SFRP1, SFRP2, SFXN3, SGK3, SGTB, SH2D6, SH3BP5L, SH3GL1, SH3RF2,
SHARPIN, SHC4, SHLD1, SHPRH, SIAE, SIL1, SIN3A, SIRT2, SIRT3, SIRT6, SIX1, SIX4, SKA3, SKIC8, SKIDA1, SKP1, SLAIN1, SLC16A1, SLC1A5, SLC22A5, SLC25A1, SLC25A32, SLC2A4RG, SLC30A6, SLC31A1,
SLC33A1, SLC35A5, SLC35E4, SLC35F2, SLC36A1, SLC38A2, SLC38A4, SLC38A9, SLC39A10, SLC39A13, SLC39A3, SLC39A6, SLC39A9, SLC3A2, SLC43A1, SLC43A3, SLC44A1, SLC49A4, SLC4A1AP, SLC52A1, SLC52A2, SLC5A6, SLC66A3, SLC6A4, SLC7A2,
SLC9A8, SLF1, SLIRP, SLMAP, SLX4IP, SLX9, SMAD3, SMAP2, SMARCA2, SMARCC2, SMARCD2, SMARCE1, SMC3, SMCHD1, SMCR8, SMG7, SMG8, SMIM10L2A, SMIM10L2B, SMNDC1, SMPD3, SMU1, SMURF2, SMYD4, SNAP23,
SNAP47, SNAPC3, SNCA, SNCB, SNIP1, SNRNP27, SNRNP40, SNRPA, SNRPB2, SNX1, SNX21, SNX25, SNX27, SNX30, SNX5, SNX8, SOCS2, SOCS4, SON, SOWAHA, SOX13, SOX6, SOX9, SP2, SP3,
SPA17, SPACA5, SPAG4, SPAG8, SPARC, SPARCL1, SPART, SPATA24, SPECC1, SPEF1, SPEF2, SPIDR, SPMAP2L, SPON1, SPRING, SPRY1, SPTB, SQSTM1, SRI, SRP54, SRPK2, SRRM2, SRRM3, SRRM5, SRSF10,
SRSF2, SRSF3, SRSF4, SRSF7, SS18L2, SSBP1, SSBP2, SSC5D, SSH1, ST3GAL2, ST6GALNAC6, STAT1, STAT3, STAT6, STIL, STIP1, STK3, STRIP1, STUM, STX16, STX16-NPEPL1, STX18, STX4, SUCLA2, SUDS3,
SUGCT, SUGP1, SUGT1, SULT1B1, SULT6B1, SUPT16H, SUPT7L, SUSD1, SWT1, SYBU, SYCE3, SYMPK, SYNJ2BP, SYNJ2BP-COX16, SYNPO2, SYT14, SYT17, SYT7, SZRD1, SZT2, TAB1, TACO1, TADA3, TAF1D, TAF2,
TAF3, TAF4, TAF5L, TAF6L, TAL1, TANGO6, TAOK3, TARDBP, TARS2, TAS2R14, TATDN3, TBC1D1, TBC1D19, TBC1D2, TBC1D22A, TBC1D23, TBC1D32, TBCD, TBL3, TBPL1, TBR1, TBX6, TCAF1, TCF3, TCF4,
TCHP, TDG, TDP2, TDRD3, TECR, TEFM, TERF2, TEX2, TEX55, TFAP2A, TFAP4, TFEB, TGDS, TGFBI, THADA, THAP11, THAP12, THAP2, THAP9, THBS4, THG1L, THOC6, THRAP3, THUMPD1, TIGAR,
TIMM10, TIMM22, TIMM29, TIMM8B, TIMM9, TIMP1, TKT, TLE1, TLE4, TLNRD1, TLR5, TLX2, TMCC1, TMCO1, TMED10, TMED9, TMEFF2, TMEM101, TMEM109, TMEM115, TMEM120B, TMEM121, TMEM128, TMEM160, TMEM17,
TMEM170A, TMEM175, TMEM183A, TMEM184C, TMEM259, TMEM33, TMEM39A, TMEM41A, TMEM43, TMEM44, TMEM62, TMEM70, TMEM87A, TMEM9, TMOD1, TMX3, TNFRSF11B, TNFRSF8, TNFSF10, TNK2, TNPO2, TNRC6B, TNRC6C, TOE1, TOGARAM1,
TOM1L2, TOMM20, TOMM40L, TOMM6, TOP3A, TOP3B, TOR1A, TOR1AIP1, TOR2A, TPD52L1, TPI1, TPM4, TRA2B, TRAF2, TRAF5, TRAPPC9, TRIB1, TRIM28, TRIM36, TRIM41, TRIM44, TRIM52, TRIM59, TRIM61, TRIM69,
TRIP10, TRIP12, TRIP4, TRMT10A, TRMT13, TRMT1L, TRNAU1AP, TRUB1, TRUB2, TSC2, TSC22D4, TSLIG2, TSLIG3B, TSNAXIP1, TSSC4, TSSK6, TSTD2, TTC14, TTC21A, TTC28, TTC32, TTC33, TUBA1A, TUBA1C, TUBB3,
TUBGCP3, TUSC3, TUT1, TWIST1, TXNIP, TXNRD1, TYW2, UBAC2, UBAP1, UBAP2L, UBB, UBC, UBE2D1, UBE2D3, UBE2F, UBE2F-SCLY, UBE2G1, UBE2H, UBE2V1, UBE2Z, UBE3C, UBL7, UBOX5, UBXN11, UBXN2B,
UBXN6, UFC1, UGGT1, ULK2, UNC45A, UNC50, UNC5B, UNC80, UNK, UPF2, UQCC6, UQCRC2, UQCRH, URB1, URB2, UROD, UROS, USF2, USP21, USP28, USP3, USP30, USP31, USP35, USP36,
USP40, USP42, USP48, USP5, USP8, USPL1, UTP11, UTP15, UTP20, UTP25, UTRN, UVRAG, VAC14, VAT1L, VCAN, VCP, VCPIP1, VDAC2, VEPH1, VGLL2, VHL, VIPAS39, VKORC1, VMP1, VOPP1,
VPS13B, VPS13C, VPS13D, VPS25, VPS33A, VPS35L, VPS39, VPS45, VPS51, VPS8, VRTN, VSIR, VTA1, VWA5A, WASF2, WASHC2A, WASHC2C, WASHC4, WBP1L, WBP2, WDFY1, WDHD1, WDPCP, WDR11, WDR24,
WDR31, WDR36, WDR37, WDR53, WDR70, WDR82, WDR91, WHR1, WIPF2, WIZ, WNK1, WRAP73, WRNIP1, XPNPEP1, XPO5, XPO6, XPOT, XTBD1, XXYLT1, XYLB, YAP1, YARS1, YIPF2, YJU2, YLPM1,
YME1L1, YTHDC1, YWHAZ, ZBED5, ZBED6, ZBTB17, ZBTB35, ZBTB37, ZBTB40, ZBTB43, ZBTB45, ZBTB8B, ZC3H10, ZC3H11A, ZC3HC1, ZCCHC4, ZCWPW1, ZDBF2, ZDHHC16, ZDHHC17, ZDHHC4, ZDHHC5, ZEB2, ZFC3H1, ZFHX2,
ZFP1, ZFP36, ZFP37, ZFYVE19, ZFYVE26, ZIC1, ZIC2, ZKSCAN5, ZKSCAN8, ZMYM3, ZMYND8, ZNF106, ZNF136, ZNF140, ZNF141, ZNF169, ZNF175, ZNF180, ZNF182, ZNF19, ZNF213, ZNF221, ZNF225, ZNF230, ZNF286A,
ZNF292, ZNF329, ZNF350, ZNF417, ZNF420, ZNF43, ZNF443, ZNF484, ZNF500, ZNF518A, ZNF524, ZNF527, ZNF529, ZNF548, ZNF576, ZNF579, ZNF585A, ZNF585B, ZNF586, ZNF594, ZNF605, ZNF609, ZNF614, ZNF623, ZNF649,
ZNF671, ZNF680, ZNF687, ZNF688, ZNF689, ZNF701, ZNF704, ZNF764, ZNF775, ZNF776, ZNF782, ZNF785, ZNF827, ZNF837, ZNF839, ZNHIT1, ZNHIT3, ZNHIT6, ZNRF3, ZPR1, ZRANB2, ZSCAN22, ZSCAN25, ZSCAN26, ZSCAN30,
ZSCAN31, ZSCAN5A, ZSWIM3, ZSWIM8, ZZEF1
